# autosomal recessive intellectual developmental disorder 3

Organism: Caenorhabditis elegans
Source: Alliance of Genome Resources disease annotations
Evidence codes: IEA electronic annotation

An autosomal recessive intellectual developmental disorder that has material basis in homozygous mutation in the CC2D1A gene on chromosome 19p13.

Associated genes (1):
- ccct-1 (Coiled-coil and C2 domain-containing protein 1-like): implicated via orthology, IEA based on CC2D1A (Hsa)

Identifier: DOID:0081179
Synonyms: CC2D1A-RELATED CONDITION; CC2D1A-RELATED DISORDERS; INTELLECTUAL DISABILITY, AUTOSOMAL RECESSIVE 3; mental retardation, autosomal recessive 3; MRT3
Parent terms: is a autosomal recessive intellectual developmental disorder
